# spermatogenic failure 36

Organism: Homo sapiens
Source: Alliance of Genome Resources disease annotations
Evidence codes: IAGP association of genotype and phenotype

A spermatogenic failure characterized by spermatozoa showing anomalies of the head, acrosome, and nucleus of the sperm resulting in reduced fertility that has material basis in heterozygous mutation in the PPP2R3C gene on chromosome 14q13.2.

Associated genes (1):
- PPP2R3C (protein phosphatase 2 regulatory subunit B''gamma): implicated, IAGP

Identifier: DOID:0111921
Synonyms: SPGF36
Parent terms: is a autosomal dominant disease; is a spermatogenic failure
